GO term: secretion by cell
Species: Canis lupus familiaris
Database: Gene Ontology annotations
Description: The controlled release of a substance by a cell.
Identifier: GO:0032940
Synonyms: cellular secretion
Parent terms: is a secretion; is a export from cell
Child terms with annotated genes: exocytosis (145); protein secretion (46); L-glutamine secretion (1); glutamate secretion (1); signal release (79); catecholamine secretion (1); secretion by lung epithelial cell involved in lung growth (1); extracellular matrix constituent secretion (1)
Aspect: biological process
Evidence codes: IEA electronic annotation

Genes annotated directly: involved in, IEA (6):
- CKLF (chemokine like factor)
- FURIN (furin, paired basic amino acid cleaving enzyme)
- PCSK6 (proprotein convertase subtilisin/kexin type 6)
- STXBP1 (syntaxin binding protein 1)
- STXBP2 (syntaxin binding protein 2)
- STXBP3 (syntaxin binding protein 3)

Further genes annotated to more specific terms (200):
RIMS3 CPLX3 RIMS4 EXOC3L1 A0A8I3PYU7 SYNGR3 STX17 EXOC5 SYT11 SYTL2 SLC30A8 TANGO2 NAPA SYN3 SNAP23 LOC102152274 DOC2A EDN1 SYT6 STX1B VAMP7 SV2A SYNGR1 RAB15 STX1A
SYK SYT4 PRSS12 EXOC3L4 CAVIN1 COPG2 SCAMP3 SYT12 GNAQ SYT2 NFKBIZ SYTL5 PORCN EXOC2 RAB27A GRP SNAP29 DOC2B SYT8 ABCA1 EXOC4 RAB25 CRHBP RAB3A CLEC19A
SYNGR2 SCAMP2 NKD2 SYN1 KCNQ1 RAB10 EQTN STEAP2 CCR1 MIA2 INHBA MAFA SNCG LEP EXOC8 EDNRB A0A8I3NK35 SLC38A3 FGF10 CPLX2 PRF1 APOLD1 RAB3IP RPH3A KIT
MTTP MYH9 SCAMP1 LOC489080 PTPRN STX4 A0A8I3QS10 SYT1 WASHC1 EXOC3 GPLD1 SDF4 TVP23B STX19 HPS6 A0A8I3NW76 WASHC3 NAGPA PLEK UNC13C SYNGR4 RAB11FIP1 SYT10 SYTL4 TMEM79
SYT5 OTOF FFAR4 WNK4 SYT13 SVBP RAB11FIP5 CRLF1 RIMS1 RAB31 EXOC6B RAB1A COPG1 EXOC1 UNC13A RAB13 RAB11A ZP4 GHRH EXOC7 HNF1A A0A8I3NXN9 RCN3 SNCA CPLX4
TRAPPC11 FCER1G NR4A3 CPLX1 STX3 A0A8I3PV60 PPFIA3 CCL8 RAB12 TVP23A SYT3 RAB3IL1 COPS5 LIN7B GSDMD WIPF3 HNF1B A0A8I3N425 STXBP6 SCN11A SNAPIN LIN7C SYTL3 RAB26 RIMS2
A0A8I3NAH0 ARL8B VIP STXBP5L RAB40B EXOC3L2 ANXA3 STXBP5 GJA1 LOC100686869 SYT7 CORO1A CADPS2 SCAMP5 LIN7A RPH3AL GNAI1 FGG CCL3 SYN2 STX11 UNC13B TNFAIP2 SNAP47 PRKACA
TMED10 TSPAN18 NIBAN2 SYCN ARFGAP3 NOS2 STX2 ERP29 RAB11FIP2 RAB44 SLC18A2 A0A8I3NNM4 SNAP25 A0A8I3RTL1 PRICKLE1 EXOC6 WLS TMEM167A SYTL1 TANGO6 CADPS MIA3 GPR15LG MON1A A0A8I3RYX2
